snRNA binding
Macaca mulatta, Gene Ontology annotations

Binding to a small nuclear RNA (snRNA).

Identifier: GO:0017069
Synonyms: small nuclear RNA binding
Parent terms: is a RNA binding
Child terms with annotated genes: U6 snRNA binding (8); U1 snRNA binding (6); U2 snRNA binding (6); U4 snRNA binding (6); U4atac snRNA binding (3); U5 snRNA binding (2); U6atac snRNA binding (1); U12 snRNA binding (2); U7 snRNA binding (2); 7SK snRNA binding (9)
Aspect: molecular function
Evidence codes: IBA biological aspect of ancestor; IEA electronic annotation

Genes annotated directly (3):
- MEPCE (methylphosphate capping enzyme): enables, IBA
- SNRNP35 (small nuclear ribonucleoprotein U11/U12 subunit 35): enables, IBA
- TOE1 (target of EGR1, exonuclease): enables, IBA; IEA

Genes annotated directly: enables, IEA (7):
- CCNT1 (cyclin T1)
- CDK9 (cyclin dependent kinase 9)
- GEMIN5 (gem nuclear organelle associated protein 5)
- HEXIM1 (HEXIM P-TEFb complex subunit 1)
- HEXIM2 (HEXIM P-TEFb complex subunit 2)
- HNRNPU (heterogeneous nuclear ribonucleoprotein U)
- NCBP2 (nuclear cap binding protein subunit 2)

Further genes annotated to more specific terms (28):
- A0A1D5R225
- CCNT2 (cyclin T2)
- CELF3 (CUGBP Elav-like family member 3)
- DDX21 (DExD-box helicase 21)
- DDX39B (DExD-box helicase 39B)
- EFTUD2 (elongation factor Tu GTP binding domain containing 2)
- ISG20 (interferon stimulated exonuclease gene 20)
- LARP7 (La ribonucleoprotein 7, transcriptional regulator)
- LSM10 (LSM10, U7 small nuclear RNA associated)
- LSM11 (LSM11, U7 small nuclear RNA associated)
- LSM2 (LSM2 homolog, U6 small nuclear RNA and mRNA degradation associated)
- METTL16 (methyltransferase 16, RNA N6-adenosine)
- PRPF31 (pre-mRNA processing factor 31)
- PRPF4 (pre-mRNA splicing tri-snRNP complex factor PRPF4)
- PRPF8 (pre-mRNA processing factor 8)
- RBM22 (RNA binding motif protein 22)
- RBM41 (RNA binding motif protein 41)
- RNPC3 (RNA binding region (RNP1, RRM) containing 3)
- RO60 (Ro60, Y RNA binding protein)
- SART3 (spliceosome associated factor 3, U4/U6 recycling protein)
- SF3B3 (splicing factor 3b subunit 3)
- SNRNP70 (small nuclear ribonucleoprotein U1 subunit 70)
- SNRPA (small nuclear ribonucleoprotein polypeptide A)
- SNRPA1 (small nuclear ribonucleoprotein polypeptide A')
- SNRPB2 (small nuclear ribonucleoprotein polypeptide B2)
- SNRPC (small nuclear ribonucleoprotein polypeptide C)
- SNU13 (small nuclear ribonucleoprotein 13)
- TUT1 (terminal uridylyl transferase 1, U6 snRNA-specific)
